# early viral transcription

Organism: Homo sapiens
Source: miEAA, miRPathDB GO Biological process mature

microRNAs (1):
- hsa-miR-142-3p
